Phenotype: Decreased nasal nitric oxide
Species: Homo sapiens
Database: Human Phenotype Ontology gene annotations
Description: Reduced level of nasal nitric oxide (nNO). Current American Thoracic Society/European Respiratory Society (ATS/ERS) guidelines for nNO measurements recommend air aspiration via a nasal probe while the subject exhales through the mouth against resistance in order to maintain velum closure.
Identifier: HP:0033036
Synonyms: Low nasal nitric oxide level
Parent terms: is a Abnormal respiratory system physiology

Genes with this phenotype in their diseases (26):
- RSPH9 (radial spoke head component 9): primary ciliary dyskinesia 12 (OMIM:612650, 4/5)
- ARL2BP (ARF like GTPase 2 binding protein): retinitis pigmentosa with or without situs inversus (OMIM:615434, 1/1)
- CFAP298 (cilia and flagella associated protein 298): primary ciliary dyskinesia 26 (OMIM:615500, 4/4)
- DRC2 (dynein regulatory complex subunit 2): primary ciliary dyskinesia 27 (OMIM:615504, 3/3)
- DNAJB13 (DnaJ heat shock protein family (Hsp40) member B13): primary ciliary dyskinesia 34 (OMIM:617091, 3/3)
- ZMYND10 (zinc finger MYND-type containing 10): primary ciliary dyskinesia 22 (OMIM:615444, 12/12)
- LRRC56 (leucine rich repeat containing 56): ciliary dyskinesia, primary, 39 (OMIM:618254, 1/1)
- RSPH4A (radial spoke head component 4A): primary ciliary dyskinesia 11 (OMIM:612649, 4/5)
- CFAP300 (cilia and flagella associated protein 300): ciliary dyskinesia, primary, 38 (OMIM:618063, 1/1)
- DRC1 (dynein regulatory complex subunit 1): primary ciliary dyskinesia 21 (OMIM:615294, 1/1)
- DNAH5 (dynein axonemal heavy chain 5): primary ciliary dyskinesia 3 (OMIM:608644, 6/6)
- MCIDAS (multiciliate differentiation and DNA synthesis associated cell cycle protein): ciliary dyskinesia, primary, 42 (OMIM:618695, 7/7)
- WFDC2 (WAP four-disulfide core domain 2): bronchiectasis and nasal polyposis (OMIM:620984, 9/9)
- ODAD4 (outer dynein arm docking complex subunit 4): primary ciliary dyskinesia 35 (OMIM:617092, 3/3)
- RSPH1 (radial spoke head component 1): primary ciliary dyskinesia 24 (OMIM:615481, 4/5)
- SPAG1 (sperm associated antigen 1): primary ciliary dyskinesia 28 (OMIM:615505, 8/8)
- RSPH3 (radial spoke head 3): primary ciliary dyskinesia 32 (OMIM:616481, 3/3)
- BRWD1 (bromodomain and WD repeat domain containing 1): ciliary dyskinesia, primary, 51 (OMIM:620438, 1/2)
- DNAAF6 (dynein axonemal assembly factor 6): ciliary dyskinesia, primary, 36, X-linked (OMIM:300991, 4/4)
- DNAI2 (dynein axonemal intermediate chain 2): primary ciliary dyskinesia 9 (OMIM:612444, 6/6)
- ODAD3 (outer dynein arm docking complex subunit 3): primary ciliary dyskinesia 30 (OMIM:616037, 1/1)
- DNAAF5 (dynein axonemal assembly factor 5): primary ciliary dyskinesia 18 (OMIM:614874, 9/9)
- CCNO (cyclin O): primary ciliary dyskinesia 29 (OMIM:615872, 6/6)
- DNAH11 (dynein axonemal heavy chain 11): primary ciliary dyskinesia 7 (OMIM:611884, 2/2)
- CFAP52 (cilia and flagella associated protein 52): visceral heterotaxy 10 (OMIM:619607, 1/6)
- DNAH9 (dynein axonemal heavy chain 9): ciliary dyskinesia, primary, 40 (OMIM:618300, 1/4)

Genes in whose patients this phenotype was looked for and not seen (4):
- WDR19 (WD repeat domain 19): cranioectodermal dysplasia 4 (OMIM:614378, 0/2)
- CFAP74 (cilia and flagella associated protein 74): ciliary dyskinesia, primary, 49, without situs inversus (OMIM:620197, 0/3)
- CFAP45 (cilia and flagella associated protein 45): visceral heterotaxy 11 (OMIM:619608, 0/2)
- NEK10 (NIMA related kinase 10): ciliary dyskinesia, primary, 44 (OMIM:618781, 0/4)
